Organism: Xenopus tropicalis
Source: Alliance of Genome Resources disease annotations
Evidence codes: IEA electronic annotation

Associated genes (2):
- lmbr1 (limb development membrane protein 1): implicated via orthology, IEA based on LMBR1 (Hsa)
- shh (sonic hedgehog): implicated via orthology, IEA based on SHH (Hsa)

Disease: hypoplastic or aplastic tibia with polydactyly
A syndrome characterized by preaxial polydactyly of the hands and feet and hypoplasia or aplasia of the tibia that has material basis in heterozygous mutation in the SHH regulatory region (ZRS) located in intron 5 of the LMBR1 gene on chromosome 7q36.3.
Identifier: DOID:0111564
Synonyms: absence of tibia with polydactyly; absent tibia-polydactyly syndrome; hypoplasia of tibia with polydactyly; hypoplasia or aplasia of tibia with polydactyly; hypoplastic tibiae-postaxial polydactyly syndrome; polydactyly with absent tibia
Parent terms: is a autosomal dominant disease; is a polydactyly; is a syndrome; is a Ectromelia; is a Absence of Tibia
